Organism: Drosophila melanogaster
Source: Gene Ontology annotations
Aspect: biological process
Evidence codes: IEA electronic annotation; IMP mutant phenotype

Genes annotated directly (5):
- cno (canoe): involved in, IMP PMID:19596848
- dsh (dishevelled): involved in, IMP PMID:20736316; IEA
- l(2)gl (lethal (2) giant larvae): involved in, IMP PMID:20736316
- tio (tiptop): involved in, IMP PMID:15936749
- tsh (teashirt): involved in, IMP PMID:15936749

GO term: epidermis morphogenesis
The process in which the anatomical structures of the epidermis are generated and organized. The epidermis is the outer epithelial layer of an animal, it may be a single layer that produces an extracellular material (e.g. the cuticle of arthropods) or a complex stratified squamous epithelium, as in the case of many vertebrate species.
Identifier: GO:0048730
Parent terms: is a morphogenesis of an epithelium; part of epidermis development
